DNA-binding transcription factor activity, RNA polymerase II-specific
Rattus norvegicus, Gene Ontology annotations

A DNA-binding transcription factor activity that modulates the transcription of specific gene sets transcribed by RNA polymerase II.

Identifier: GO:0000981
Synonyms: RNA polymerase II transcription factor activity, sequence-specific DNA binding; RNA polymerase II transcription factor activity, sequence-specific transcription regulatory region DNA binding; sequence-specific DNA binding RNA polymerase II transcription factor activity
Parent terms: is a DNA-binding transcription factor activity
Child terms with annotated genes: DNA-binding transcription repressor activity, RNA polymerase II-specific (286); DNA-binding transcription activator activity, RNA polymerase II-specific (491); nuclear receptor activity (57)
Aspect: molecular function
Evidence codes: IBA biological aspect of ancestor; IC inferred by curator; IDA direct assay; IEA electronic annotation; IMP mutant phenotype; ISO sequence orthology; ISS sequence or structural similarity

Genes annotated directly (33):
- Pou1f1 (POU class 1 homeobox 1): enables, IEA; ISS; IBA; ISO
- Gmeb2 (glucocorticoid modulatory element binding protein 2): enables, IC; IDA PMID:14705952
- Maf (MAF bZIP transcription factor): enables, IDA PMID:9571165; IBA
- Pou4f2 (POU class 4 homeobox 2): enables, IEA; ISS; IBA; ISO
- Pax6 (paired box 6): enables, IDA PMID:20592023; IEA; IBA; ISO
- Pou3f3 (POU class 3 homeobox 3): enables, IDA PMID:9632656; IEA; IBA
- Esrrb (estrogen-related receptor beta): enables, ISS; ISO
- Pdx1 (pancreatic and duodenal homeobox 1): contributes to, IDA PMID:10094480 | enables, IEA; ISO
- Pou3f1 (POU class 3 homeobox 1): enables, IDA PMID:9632656; IEA; IBA
- Hnf1b (HNF1 homeobox B): enables, IDA PMID:12860991; IBA; IEA; ISO
- Usf2 (upstream transcription factor 2, c-fos interacting): contributes to, IDA PMID:17408383 | enables, ISO
- Mef2c (myocyte enhancer factor 2C): enables, IDA PMID:19654000; ISS; IBA; IEA; 1 more
- Nr1h2 (nuclear receptor subfamily 1, group H, member 2): enables, IDA PMID:7892230; IEA
- Arx (aristaless related homeobox): enables, IEA; ISS; IBA; ISO
- Gata4 (GATA binding protein 4): enables, IDA PMID:11994297; IDA PMID:20384792; IEA; IBA; 1 more
- Atf4 (activating transcription factor 4): contributes to, IEA; ISO | enables, IEA; ISO
- Hif1a (hypoxia inducible factor 1 subunit alpha): contributes to, ISO | enables, IBA; ISO
- Jun (Jun proto-oncogene, AP-1 transcription factor subunit): contributes to, ISO | enables, IBA; ISO
- Msx2 (msh homeobox 2): enables, IDA PMID:7877617; IEA
- Creb1 (cAMP responsive element binding protein 1): enables, IDA PMID:12409294; IBA; IEA; ISO
- Onecut1 (one cut homeobox 1): enables, IDA PMID:9593691; IBA
- Ddn (dendrin): enables, IDA PMID:21911934
- Atf1 (activating transcription factor 1): enables, IDA PMID:14576830; IBA
- Fosl2 (FOS like 2, AP-1 transcription factor subunit): contributes to, ISO | enables, IBA
- Cebpb (CCAAT/enhancer binding protein beta): contributes to, ISO | enables, ISS; IBA; IEA; ISO
- Thra (thyroid hormone receptor alpha): enables, IDA PMID:12039959; IEA
- Arnt (aryl hydrocarbon receptor nuclear translocator): contributes to, ISO | enables, IBA
- Zhx3 (zinc fingers and homeoboxes 3): enables, IDA PMID:17056598; IBA
- Mef2a (myocyte enhancer factor 2a): enables, IDA PMID:10521511; IBA; ISO
- Hand2 (heart and neural crest derivatives expressed 2): enables, IMP PMID:11994297; IBA
- Tfap2a (transcription factor AP-2 alpha): enables, ISS; ISO
- Usf1 (upstream transcription factor 1): contributes to, IDA PMID:17408383 | enables, ISO
- Mafb (MAF bZIP transcription factor B): enables, IDA PMID:9571165; IBA

Genes annotated directly: enables, IBA (432):
2610008E11Rikl, Ascl1, Ascl2, Ascl5, Atf3, Atf6, Atf6b, Atmin, Atoh1, Bach1, Bach2, Batf, Batf3, Bhlha15, Bhlha9, Bhlhe23, Carf, Cc2d1a, Cc2d1b, Cdc5l, Cebpd, Cebpe, Cebpg, Cic, Cphx1,
Creb3l1, Creb3l2, Creb3l3, Creb3l4, Crem, Csrnp2, Ctcfl1, Dbp, Deaf1, Dmrt1, Dmrt2, Dmrt3, Dmrta1, Dmrta2, Dmrtb1, Dmtf1, Dmtf1l2, Dux4, E2f2, E2f3, E2f4, E2f5, E2f6, E2f7, E2f8,
Ebf1, Ebf2, Ebf3, Egr1, Egr3, Egr4, Ehf, Elf1, Elf3, Elf4, Elk3, ENSRNOG00000065526, ENSRNOG00000070301, Eomes, Epas1, Erfl, Ets2, Etv2, Etv3, Etv3l, Etv5, Ferd3l, Fev, Figla, Fli1,
Fos, Fosb, Fosl1, Foxa1, Foxa3, Foxb2, Foxd2, Foxd3, Foxe3, Foxf1, Foxi1, Foxi2, Foxj1, Foxj2, Foxn1, Foxo1, Foxo3, Foxo4, Foxq1, Giot1, Gli2, Gli3, Glis2, Gzf1, Hbp1,
Helt, Hes2, Hes3, Hes5, Hes6, Hic1, Hivep1, Hivep2, Hivep3, Hlf, Homez, Irf4, Irf6, Irf9, Jdp2, Junb, Jund, Klf1, Klf10, Klf12, Klf14, Klf16, Klf17, Klf3, Klf6,
Klf9, LOC102546572, LOC102547287, LOC120095871, LOC120101823, LOC134478826, LOC134479624, LOC134480797, Lrrfip1, Mafa, Maff, Mafg, Mef2b, Mesp1, Mga, Mlxip, Mnt, Msgn1, Mxd1, Mxd3, Mxd4, Mxi1, Mycl, Mycn, Mycs,
Myf5, Myf6, Mynn, Myod1, Myog, Mzf1, Nacc1, Nacc2, Neurod1, Neurod2, Neurod4, Neurog1, Neurog3, Nfat5, Nfatc3, Nfe2, Nfe2l2, Nfe2l3, Nfia, Nfix, Nfx1, Nfya, Nfyb, Nfyc, Nobox,
Noto, Npas1, Nr4a2, Nr4a3, Nrl, Olig1, Olig3, Onecut2, Onecut3, Osr1, Osr2, Ovol1, Ovol3, Pax8, Pax9, Peg3, Plag1, Pou5f2, Pou6f1, Pou6f2, Prdm2, Prdm4, Prox2, Ptf1a, Purb,
Rbpjl, Relb, Rex2, Rex2l1, Rex2l4, Rfx1, Rfx2, Rfx6, Rfx7, RGD1559747, Rhoxl, Rlf, Runx1, Sall2, Sall3, Sall4, Satb2, Scrt1, Sim1, Sim2, Six6, Ski, Skil, Skor1, Skor2,
Smad2, Smad4, Smad5, Smad9, Sohlh1, Sohlh2, Sox13, Sox30, Sox6, Sp110, Sp3, Sp5, Sp6, Sp7, Sp8, Sp9, Spdef, Spib, Spic, Stat5a, Stat5b, Tbr1, Tbx10, Tbx15, Tbx18,
Tbx2, Tbx22, Tbx3, Tbx6, Tcf12, Tcf21, Tcfl5, Tead4, Tef, Tfdp1, Tfec, Tp63, Tshz3, Twist2, Wt1, Yy2, Zbtb11, Zbtb18, Zbtb21, Zbtb22, Zbtb3, Zbtb38, Zbtb4, Zbtb40, Zbtb42,
Zbtb43, Zbtb47, Zbtb7a, Zbtb7b, Zbtb8a, Zbtb8b, Zbtb9, Zeb1, Zfat, Zfp101, Zfp110, Zfp120l2, Zfp13, Zfp133, Zfp143, Zfp146, Zfp169, Zfp174, Zfp18, Zfp182, Zfp189, Zfp213, Zfp239, Zfp24, Zfp251,
Zfp260, Zfp263, Zfp266, Zfp27, Zfp275, Zfp280b, Zfp286a, Zfp287, Zfp292, Zfp316, Zfp317, Zfp322a, Zfp324, Zfp35, Zfp352, Zfp353, Zfp354a, Zfp354c, Zfp367, Zfp37, Zfp384, Zfp394, Zfp398, Zfp41, Zfp418,
Zfp418l1, Zfp42, Zfp423, Zfp426, Zfp431l10, Zfp431l5, Zfp433l, Zfp444, Zfp449, Zfp451, Zfp455, Zfp46, Zfp472, Zfp494, Zfp494l1, Zfp496, Zfp502, Zfp507, Zfp518a, Zfp518b, Zfp523, Zfp566, Zfp575, Zfp583, Zfp59,
Zfp599, Zfp612, Zfp617, Zfp623, Zfp641, Zfp647, Zfp648, Zfp654, Zfp655, Zfp663, Zfp664, Zfp689, Zfp696, Zfp7, Zfp709l2, Zfp712, Zfp715-ps1, Zfp717, Zfp719, Zfp729, Zfp74, Zfp758, Zfp763, Zfp764, Zfp764l1,
Zfp77, Zfp775, Zfp777, Zfp78, Zfp787, Zfp790, Zfp790l2, Zfp791, Zfp799, Zfp81, Zfp819, Zfp82, Zfp853, Zfp866, Zfp867, Zfp868, Zfp869, Zfp870, Zfp879, Zfp9, Zfp90, Zfp945l1, Zfp948, Zfp950l12, Zfp950l16,
Zfp950l5, Zfp950l8, Zfp952, Zfp954, Zfp955a, Zfp955b, Zfp964, Zfpl, Zhx1, Zhx2, Zic5, Zik1, Zim1, Zkscan1, Zkscan2, Zkscan3, Zkscan4, Zkscan5, Zkscan7, Zkscan8, Znf431l14, Znf431l5, Znf454, Znf624l, Znf660,
Zscan10, Zscan12, Zscan20, Zscan22, Zscan25, Zscan30, Zscan5b

Genes annotated directly: enables, IEA; IBA (109):
- Lmx1a (LIM homeobox transcription factor 1 alpha)
- Irx5 (iroquois homeobox 5)
- Nkx2-6 (NK2 homeobox 6)
- Barhl2 (BarH-like homeobox 2)
- Emx1 (empty spiracles homeobox 1)
- Dlx4 (distal-less homeobox 4)
- Hoxd8 (homeobox D8)
- Bsx (brain specific homeobox)
- Rhoxf13 (Rhox homeobox family member 13)
- Hoxd1 (homeo box D1)
- Tlx1 (T-cell leukemia, homeobox 1)
- Nkx2-2 (NK2 homeobox 2)
- Nkx1-1 (NK1 homeobox 1)
- Crx (cone-rod homeobox)
- Isx (intestine-specific homeobox)
- Hoxb3 (homeo box B3)
- Pax4 (paired box 4)
- Emx2 (empty spiracles homeobox 2)
- Hoxa2 (homeobox A2)
- Gsx1 (GS homeobox 1)
- Hoxd10 (homeo box D10)
- Lhx4 (LIM homeobox 4)
- Pitx3 (paired-like homeodomain 3)
- Hoxa11 (homeobox A11)
- Hmx2 (H6 family homeobox 2)
- Drgx (dorsal root ganglia homeobox)
- Lhx9 (LIM homeobox 9)
- Vax2 (ventral anterior homeobox 2)
- Lhx8 (LIM homeobox 8)
- Barx1 (BARX homeobox 1)
- Msx3 (msh homeobox 3)
- Gsc (goosecoid homeobox)
- Hoxa5 (homeo box A5)
- Hmx1 (H6 family homeobox 1)
- Nkx2-3 (NK2 homeobox 3)
- Dmbx1 (diencephalon/mesencephalon homeobox 1)
- Irx1 (iroquois homeobox 1)
- Cux1 (cut-like homeobox 1)
- Lbx1 (ladybird homeobox 1)
- Hoxa1 (homeobox A1)
- Vax1 (ventral anterior homeobox 1)
- Pou3f2 (POU class 3 homeobox 2)
- Irx6 (iroquois homeobox 6)
- Prrx2 (paired related homeobox 2)
- Nkx6-3 (NK6 homeobox 3)
- Six5 (SIX homeobox 5)
- Hmx3 (H6 family homeobox 3)
- Nkx6-1 (NK6 homeobox 1)
- Hoxc5 (homeo box C5)
- Hoxb2 (homeobox B2)
- En2 (engrailed homeobox 2)
- Hoxd11 (homeobox D11)
- Hoxc13 (homeobox C13)
- Mixl1 (Mix paired-like homeobox 1)
- Hoxa3 (homeobox A3)
- Lhx5 (LIM homeobox 5)
- Phox2a (paired-like homeobox 2a)
- Tlx3 (T-cell leukemia, homeobox 3)
- Nkx6-2 (NK6 homeobox 2)
- Nkx2-8 (NK2 homeobox 8)
- Irx3 (iroquois homeobox 3)
- Nkx2-4 (NK2 homeobox 4)
- Gbx2 (gastrulation brain homeobox 2)
- Hoxb7 (homeo box B7)
- Nhlh2 (nescient helix loop helix 2)
- Hoxa13 (homeo box A13)
- Alx3 (ALX homeobox 3)
- Prrx1 (paired related homeobox 1)
- Hoxa10 (homeobox A10)
- Hoxb13 (homeo box B13)
- En1 (engrailed homeobox 1)
- Gbx1 (gastrulation brain homeobox 1)
- Isl1 (ISL LIM homeobox 1)
- Obox2 (oocyte specific homeobox 2)
- Zfhx2 (zinc finger homeobox 2)
- Lhx2 (LIM homeobox 2)
- Irx4 (iroquois homeobox 4)
- Lhx1 (LIM homeobox 1)
- Pitx1 (paired-like homeodomain 1)
- Hoxd4 (homeo box D4)
- Barhl1 (BarH-like homeobox 1)
- Meox1 (mesenchyme homeobox 1)
- Hoxc9 (homeobox C9)
- Nhlh1 (nescient helix loop helix 1)
- Dlx3 (distal-less homeobox 3)
- Shox2 (SHOX homeobox 2)
- Tlx2 (T-cell leukemia homeobox 2)
- Rax (retina and anterior neural fold homeobox)
- Six1 (SIX homeobox 1)
- Meox2 (mesenchyme homeobox 2)
- Isl2 (ISL LIM homeobox 2)
- Esx1 (ESX homeobox 1)
- Hoxc11 (homeobox C11)
- Otx1 (orthodenticle homeobox 1)
- Evx1 (even-skipped homeobox 1)
- Lhx6 (LIM homeobox 6)
- Barx2 (BARX homeobox 2)
- Nanog (Nanog homeobox)
- Obox2l2 (oocyte specific homeobox 2 like 2)
- Ventx (VENT homeobox)
- Hoxc10 (homeo box C10)
- Pou2f3 (POU class 2 homeobox 3)
- Lyl1 (LYL1, basic helix-loop-helix family member)
- Evx2 (even-skipped homeobox 2)
- Pou4f3 (POU class 4 homeobox 3)
- Dlx6 (distal-less homeobox 6)
- Pou3f4 (POU class 3 homeobox 4)
- Dlx5 (distal-less homeobox 5)
- Hoxb1 (homeo box B1)

Genes annotated directly: enables, IBA; ISO (30):
Gata1, Tcf4, Bhlhe41, Foxa2, Nfatc4, Zglp1, Foxo6, Stat4, Hey1, Sall1, Olig2, Srebf2, Smad1, Mef2d, Snai2, Nfkb1, Ets1, Mlxipl, Atf2, Bhlhe40, Sox5, Bhlhe22, Xbp1, Stat1, Foxc2,
Lef1, Sp100, Nr4a1, Gata6, Bmal1

Genes annotated directly: enables, IEA (62):
- Vsx2 (visual system homeobox 2)
- Obox6l (oocyte specific homeobox 6 like)
- LOC120098145 (homeobox protein ceh-37-like)
- Nkx3-2 (NK3 homeobox 2)
- Lhx3 (LIM homeobox 3)
- Meis2 (Meis homeobox 2)
- Foxk2 (forkhead box K2)
- Dbx2 (developing brain homeobox 2)
- Ppard (peroxisome proliferator-activated receptor delta)
- Nr1h3 (nuclear receptor subfamily 1, group H, member 3)
- Hoxd13 (homeo box D13)
- Vsx1 (visual system homeobox 1)
- Zfhx3 (zinc finger homeobox 3)
- Alx4 (ALX homeobox 4)
- Hoxb8 (homeo box B8)
- Obox1 (oocyte specific homeobox 1)
- Hoxa7 (homeobox A7)
- L3mbtl1 (L3MBTL histone methyl-lysine binding protein 1)
- Nkx1-2 (NK1 homeobox 2)
- Hesx1 (HESX homeobox 1)
- Nr1h5 (nuclear receptor subfamily 1, group H, member 5)
- Pbx3 (PBX homeobox 3)
- Pou2f2 (POU class 2 homeobox 2)
- Hoxc8 (homeobox C8)
- Cdx1 (caudal type homeo box 1)
- Pbx2 (PBX homeobox 2)
- Hlx (H2.0-like homeobox)
- Otp (orthopedia homeobox)
- Hoxd9 (homeo box D9)
- Prop1 (PROP paired-like homeobox 1)
- Hoxa4 (homeo box A4)
- Thrb (thyroid hormone receptor beta)
- Sox12 (SRY-box transcription factor 12)
- Nr2e1 (nuclear receptor subfamily 2, group E, member 1)
- Six2 (SIX homeobox 2)
- Irx2 (iroquois homeobox 2)
- Cdx2 (caudal type homeo box 2)
- Zfhx4 (zinc finger homeobox 4)
- Zeb2 (zinc finger E-box binding homeobox 2)
- Hoxc6 (homeo box C6)
- Pknox2 (PBX/knotted 1 homeobox 2)
- Npas2 (neuronal PAS domain protein 2)
- Hoxb4 (homeo box B4)
- Uncx (UNC homeobox)
- Six4 (SIX homeobox 4)
- Myt1 (myelin transcription factor 1)
- Ppara (peroxisome proliferator activated receptor alpha)
- Sox11 (SRY-box transcription factor 11)
- Hoxc4 (homeo box C4)
- Hoxb9 (homeo box B9)
- Meis3 (Meis homeobox 3)
- Hoxd3 (homeo box D3)
- Hinfp (histone H4 transcription factor)
- Dbx1 (developing brain homeobox 1)
- Cdx4 (caudal type homeo box 4)
- Hoxc12 (homeo box C12)
- Phox2b (paired-like homeobox 2b)
- Mnx1 (motor neuron and pancreas homeobox 1)
- Hhex (hematopoietically expressed homeobox)
- Tal2 (TAL bHLH transcription factor 2)
- Alx1 (ALX homeobox 1)
- Hoxd12 (homeo box D12)

Genes annotated directly: enables, ISO (36):
Max, Tfap2c, Wiz, Grhl3, Nfib, Rora, Sox2, Snai3, Mybl1, Foxc1, Foxe1, Nfatc1, Myrf, Sox4, Ahr, Tead2, Sry3b2, Rorb, Hnf4a, Zfp644, Zfp579, Foxp3, Foxp1, Pax2, Yy1,
Tfap2b, Six3, Hsf1, Rela, Rorc, Stat2, Sry, Spz1, Irf2, Dlx1, Tp73

Genes annotated directly: enables, IEA; ISO (34):
Adnp, Arid3c, Creb3, Elf2, Fam170a, Foxn4, Gata3, Gata5, Hsf4, Irf5, Irf7, Klf4, Maz, Meis1, Msx1, Nkx3-1, Nr5a1, Pbx1, Pcbp1, Pknox1, Pou5f1, Prdm12, Prox1, Sox14, Sox15,
Sox17, Sox18, Sox7, Tal1, Tead1, Tfap2d, Tfe3, Zfp609, Zfp91

Genes annotated directly: enables, IBA; IEA; ISO (30):
- Gcm2 (glial cells missing transcription factor 2)
- Hand1 (heart and neural crest derivatives expressed 1)
- Gcm1 (glial cells missing transcription factor 1)
- Klf7 (KLF transcription factor 7)
- Smad3 (SMAD family member 3)
- Sox10 (SRY-box transcription factor 10)
- Bmal2 (basic helix-loop-helix ARNT like 2)
- Spi1 (Spi-1 proto-oncogene)
- Tbx20 (T-box transcription factor 20)
- Nfatc2 (nuclear factor of activated T-cells 2)
- Runx3 (RUNX family transcription factor 3)
- Stat6 (signal transducer and activator of transcription 6)
- Irf3 (interferon regulatory factor 3)
- Tbxt (T-box transcription factor T)
- Heyl (hes-related family bHLH transcription factor with YRPW motif-like)
- Tcf15 (transcription factor 15)
- Ebf4 (EBF transcription factor 4)
- Tfap4 (transcription factor AP-4)
- Klf11 (KLF transcription factor 11)
- Foxk1 (forkhead box K1)
- Hey2 (hes-related family bHLH transcription factor with YRPW motif 2)
- Foxi3 (forkhead box I3)
- Dach1 (dachshund family transcription factor 1)
- Sox8 (SRY-box transcription factor 8)
- Klf2 (KLF transcription factor 2)
- Sp1 (Sp1 transcription factor)
- Tcf7l2 (transcription factor 7 like 2)
- Hes1 (hes family bHLH transcription factor 1)
- Gli1 (GLI family zinc finger 1)
- Klf5 (KLF transcription factor 5)

Genes annotated directly: enables, IEA; IBA; ISO (14):
- Pitx2 (paired-like homeodomain 2)
- Mkx (mohawk homeobox)
- Pou4f1 (POU class 4 homeobox 1)
- Nkx2-5 (NK2 homeobox 5)
- Srf (serum response factor)
- Lmx1b (LIM homeobox transcription factor 1 beta)
- Clock (clock circadian regulator)
- Nkx2-1 (NK2 homeobox 1)
- Gsx2 (GS homeobox 2)
- Pou2f1 (POU class 2 homeobox 1)
- Twist1 (twist family bHLH transcription factor 1)
- Gata2 (GATA binding protein 2)
- Pax7 (paired box 7)
- Pax3 (paired box 3)

Genes annotated directly: enables, ISS; IBA; ISO (8):
- Hif3a (hypoxia inducible factor 3 subunit alpha)
- Egr2 (early growth response 2)
- Mitf (melanocyte inducing transcription factor)
- Tbx5 (T-box transcription factor 5)
- Tp53 (tumor protein p53)
- Tcf3 (transcription factor 3)
- Myc (MYC proto-oncogene, bHLH transcription factor)
- Irf1 (interferon regulatory factor 1)

Genes annotated directly: enables, IBA; IEA (7):
Myt1l Vezf1 Cebpa St18 Etv6 Tbx21 Hnf1a

Genes annotated directly: enables, ISS; IBA; IEA; ISO (7):
- Npas4 (neuronal PAS domain protein 4)
- Stat3 (signal transducer and activator of transcription 3)
- Sox9 (SRY-box transcription factor 9)
- Srebf1 (sterol regulatory element binding transcription factor 1)
- Elk1 (ETS transcription factor ELK1)
- Arnt2 (aryl hydrocarbon receptor nuclear translocator 2)
- E2f1 (E2F transcription factor 1)

Shown not to apply (4):
- LOC120099304 (doublesex- and mab-3-related transcription factor C1-like): enables, IBA
- Pasd1 (PAS domain containing repressor 1): enables, IBA
- Dmrtc1c1 (DMRT-like family C1c1): enables, IBA
- Dmrtc1a (DMRT-like family C1a): enables, IBA

Further genes annotated to more specific terms (243):
Abhd2, Aebp1, Ahrr, Ar, Ascl3, Ascl4, Atf5, Atf7, Bcl11a, Bcl11b, Bcl6, Bcl6b, Casz1, Cdkn2a, Creb5, Crebrf, Csrnp1, Csrnp3, Ctcf, Cux2, Ddit3, Dlx2, E4f1, Elf5, Elk4,
Eno1, Erf, Erg, Esr1, Esr2, Esrra, Esrrg, Etv1, Etv4, Fezf1, Fezf2, Fn3krp, Foxd1, Foxf2, Foxh1, Foxj3, Foxl2, Foxp2, Foxp4, Foxr1, Foxs1, Gabpa, Gfi1, Gfi1b, Glis1,
Glis3, Gmeb1, Gper1, Grhl1, Grhl2, Gtf2i, Gtf2ird1, Hdac5, Hdgf, Hic2, Hnf4g, Hoxa9, Hsf2, Ifrd1, Ikzf3, Ikzf5, Insm1, Irf8, Kcnip3, Klf13, Klf15, Klf8, Kmt2d, Litaf, LOC134484451,
Mecom, Mesp2, Mlx, Msc, Mtf1, Myb, Mybl2, Myef2, Ncoa3, Neurod6, Nfe2l1, Nfic, Nfil3, Nfkb2, Nkrf, Nr1d1, Nr1d2, Nr1h4, Nr1i2, Nr1i3, Nr2c1, Nr2c2, Nr2e3, Nr2f1, Nr2f2,
Nr2f6, Nr3c1, Nr3c2, Nr5a2, Nr6a1, Nrf1, Olr59, Otx2, Ovol2, Paqr8, Patz1, Pax1, Pax5, Pbx4, Pde3a, Pgr, Plagl1, Plagl2, Plscr1, Pparg, Prdm1, Prdm16, Prdm5, Pura, Rab24,
Rara, Rarb, Rarg, Rbpj, Rel, Repin1, Rest, Rfx4, Rfx5, Rfxank, Rfxap, Rhoxf5, Rhoxf8, Rhoxf9, Rhoxf9l1, Rps3, Rps3l1, Rreb1, Rsl1, Runx2, Rxra, Rxrb, Rxrg, Samd11, Samd7,
Satb1, Scx, Snai1, Sox1, Sox21, Sox3, Sp2, Sry2, Sry3, Sry4, Tbx1, Tbx19, Tcf7, Tfap2e, Tfcp2, Tfcp2l1, Tfdp2, Tfeb, Tgif1, Tgif2lx2, Thap1, Thap11, Tox4, Trps1, Tsc22d1,
Ubp1, Usf3, Vdr, Ylpm1, Zbed4, Zbed6, Zbtb10, Zbtb14, Zbtb16, Zbtb17, Zbtb2, Zbtb20, Zbtb24, Zbtb32, Zbtb33, Zbtb35, Zbtb37, Zbtb45, Zbtb46, Zbtb5, Zbtb6, Zc3h6, Zc3h8, Zfp141, Zfp148,
Zfp160, Zfp2, Zfp202, Zfp212, Zfp217, Zfp219, Zfp281, Zfp3, Zfp341, Zfp358, Zfp382, Zfp395, Zfp512b, Zfp53, Zfp534l1, Zfp536, Zfp57, Zfp580, Zfp619l1, Zfp628, Zfp639, Zfp652, Zfp668, Zfp688, Zfp692,
Zfp711, Zfp746, Zfp771, Zfp800, Zfp865, Zfp92, Zfp933, Zfp939, Zfp956, Zfx, Zgpat, Zic1, Zic2, Zic3, Znf750, Znf768, Zscan2, Zscan21
